EBV-miR-BART6-3p
Homo sapiens, LncTarD

Negatively regulated targets (1):
- MIR3936HG (MIR3936 host gene): Nasopharynx carcinoma, cell proliferation(-); Gastric cancer, cell proliferation(-); PMID 32306460
